Transcription factor: ZNF140 (zinc finger protein 140)
Species: Homo sapiens
Database: ChEA3 tissue library, retina
Content: genes co-expressed with the factor in samples of this tissue

Co-expressed genes (300):
KLHL7, ZKSCAN7, MED28, EFCAB7, ZNF84, NSUN6, ZNF22, SECISBP2, WDR19, CCT6A3P, TFDP2, CCNT2, E2F5, FAM117B, CBR4, ZBTB26, SENP7, DMTF1, MTF2, PDE7A, NAA16, ANAPC4, TRMT13, ZNF605, PURG,
ZNF189, ZNF3, NKTR, TRIM24, MTERF2, SEPSECS, TMEM218, ZBTB10, CLK1, RBM5, ZNF300, ZBTB5, EPC1, TIA1, TMEM260, ADGRA3, DCTN4, NBPF12, ZNF117, TTC14, FNBP1L, TNKS, PNISR, C9orf72, SF3B1,
WDR48, SETDB1, TRIM71, ZFP37, FAM76B, ZSCAN9, CEP68, BACH2, SUPT20H, NR2C1, SREK1, ZNF454, ADGRL2, MASP2, TSTD2, YAE1, TRAPPC11, MARCHF6, LRRTM2, ZNF195, VASH2, PPIEL, ZNF789, PTPRZ1, NSD3,
UHRF2, SFPQ, OSGEP, PGAP1, CCDC14, ANKRD49, SORCS1, AIF1L, PAPOLG, AGAP4, CREB1, MED23, NEK3, PCDHB15, PLEKHA1, CDH12P2, UBXN7, PLPP5, MEX3A, PUM2, GPHRB, RFX3, H3-3A, C2CD5, RP4-635E18.9,
TRIM13, SLC25A36, STOX2, SCYL3, NGLY1, SRSF12, MAB21L1, CXXC4, RP4-665N4.4, GPM6A, C8orf44, ZFP62, SOX4, RNPC3, HECTD2, MAPK8, MYB, NWD2, ZFYVE16, ZNF704, GTF2IRD2B, NHLRC3, UBR5, CPSF6, HNRNPH1,
ATF7IP, SULT1C4, FUT9, EML4, RBPJ, CRACD, ZSCAN26, RPL7, CLK4, NR2C2, MPPED2, RCOR3, ERMARD, NAALAD2, ZNF662, CNOT2, ERV3-1, GRIP1, SSBP2, TMTC2, PHF20L1, RBM4B, KDM3A, PLPPR1, ZNF589,
KLHL23, SLC25A27, KMT5B, RP4-777O23.3, PRPF3, DHX36, ZMYM2, MOB3B, STON1, PTPRD, ZSCAN21, SH3YL1, CCDC88A, ZBTB39, U2SURP, NAIP, PHIP, ARL5B, MARCHF8, MYCL, CASD1, ZFP69, SPAST, RP11-488L18.6, TMTC4,
UBXN2B, SLCO5A1, RBBP4, CREBZF, FBXO11, C14orf39, ZNF248, SMARCAD1, ZNF713, EMSY, CAVIN4, GSTA4, FAM13B, NRARP, TMEM168, ING3, ABI2, ASCL1, ZFP2, THAP2, ZNF184, SESTD1, RSRC2, CXCR4, ZNF10,
ANKRD10, SP3, TRIM33, CNOT6, RBM8A, FUBP1, SNCAIP, OSGEPL1, C2orf68, PTMA, DCAF16, USPL1, TDG, GTF2IP1, EPC2, MLLT10, SOX2, MRPS31P5, KIAA0408, RP11-295P9.13, LGR4, LRRN3, MATR3, EZH2, PANK3,
ZNF767P, KANSL3, MSANTD2, MAP3K7, SLC10A7, LZTFL1, DACH1, TUBE1, SLC16A9, LMBR1L, ZNF251, HNRNPDL, EIF4A2, IQCB1, ZNF322, WDR33, PCGF3, BTF3L4, RAF1, AADAT, PELI1, POLB, MED17, DTX4, SRSF11,
PPWD1, ING5, NEUROG2, TRIM45, LYSMD1, TAF11, CYP4F25P, RBM26, WDR27, PROKR1, AC125232.1, OGA, GLCCI1, RRN3P1, RBM48, PBX1, POGZ, BHLHE22, LDAH, NR2E1, SNRPGP10, ACVR2B, TUT4, GRIK2, RPS3A,
ZBED5, TRDMT1, RIMKLB, CNTRL, KIAA1958, PMS1, DNAJC24, PTPRO, CSRNP3, RP11-562I5.1, RCBTB2, KIDINS220, CEPT1, MSL2, STAG3, PTBP2, ZNF202, ANKRD20A2P, N4BP2, NPR2, RP11-611L7.2, RASGEF1B, FAM184A, FNBP4, CYP2C8
